Organism: Mus musculus
Source: MSigDB 2026.2.Mm, GO biological process

Members (105):
Akt1 Ankrd1 Aqp1 Arhgdia Atp1a1 Atp1a2 Bad Bag3 Bak1 Bcl10 Bmp6 Bnip3 Casp2 Casp8 Cav1 Cd40 Cda Chek1 Cnn2 Col1a1 Cradd Ctnnb1 Cyba Dag1 Ednra
F11r Fadd Fgf2 Gadd45a Gclc Gm45837 Got1 Gsk3b Habp4 Hsp90aa1 Il1b Irf1 Itga2 Itgb3 Kcnj2 Kcnk4 Ltbr Mag Map2k4 Map3k14 Mapk3 Mir101b Mir1192 Mir125b-1 Mir143
Mir148b Mir154 Mir1895 Mir194-2 Mir208a Mir214 Mir26a-1 Mir26a-2 Mir300 Mir301 Mir3092 Mir3473c Mir376a Mir379 Mir410 Mir495 Mir511 Mir5128 Mir5621 Mir652 Mir665 Mir691 Mir695 Mir760 Mir92-2
Mkx Myd88 Nfkb1 Nos1 Nos3 Nppa Pax2 Pecam1 Piezo1 Piezo2 Plec Ptger4 Ptpn11 Rac1 Ripor2 Scx Slc2a1 Slc38a2 Sox9 Tek Tgfb1 Tlr3 Tlr4 Tlr7 Tlr8
Tmem150c Tmem87a Tnfrsf1a Tnfsf14 Wnt11

Gene set: GOBP_CELLULAR_RESPONSE_TO_EXTERNAL_STIMULUS
cellular response to external stimulus
Exact source: GO:0071496
